Gene list: gprc6a
Species: Homo sapiens
Database: Harmonizome dataset GeneRIF Biological Term Annotations
Set type: biological term
Association: gene-biological term associations from literature-supported statements describing functions of genes
Measurement: association by literature curation

Genes (9):
BGLAP, CASR, DUOX1, FOXP4, GCG, GPRC6A, LDAH, NLRP3, RFX6
